PFOCR Pathways 2023
Organism: Homo sapiens
Source: Enrichr
Each entry lists genes read from a pathway figure of a published paper.

BAD, PTEN, PDK1, FOXO4, MTOR, FOXO1, MDM2, PDK2 (PMC5137819 F1)
CXCL10, MYD88, STAT1, IRF7, SOCS6 (PMC5138590 F4)
GPX1, RHOA, ALDH1L2, GSR, GPX4, SOD1, SOD2 (PMC5140782 F3)
SETX, MRC1, INO80, BRCA1, MAF1, ATR (PMC5141617 F4)
DBP, HLF, PNP, TEF, PNPO, PNP2, CLOCK (PMC5142116 F1)
PORCN, WNT5A, LRP6, AXIN1, LRP5, DKK1 (PMC6628296 F1)
IDH1, MTHFD2, GSS, MTHFD1, ME1, MET, PGD (PMC5143371 F2)
STAT1, OAS1A, IRF9, CEMIP2, OAS1, TYK2, JAK1, OAS1G (PMC5143376 F8)
IL1B, MYD88, TIRAP, CD14, TLR4 (PMC5143481 F2)
NOTCH3, NOTCH4, NOTCH1, JAG1, EGF, JAG2, NOTCH2, NUMB (PMC5144577 F1)
ACE2, EGF, HGF, BNIP3, MSC (PMC7547615 F3)
UNK, MYD88, JUN, ECSIT, TOLLIP, TRAF6, TAB2 (PMC5145761 F1)
SMAD3, SMAD2, VDR, SMAD4, CCR5 (PMC6731525 F3)
IDH1, NNT, PRX, IDH2, AGA, MDH1, NADK, SOD2 (PMC5145803 F1)
G6PC1, PKD1, RHEB, FAS, MTOR, PKD2 (PMC5146659 F5)
IRF1, AIM2, IRF3, CD14, TLR4 (PMC5146691 F1)
AGO4, AGO2, AGO3, DICER1, DROSHA, AGO1, DGCR8, RAN (PMC5147022 F1)
JUN, SRF, ELK1, CDC42, GCK (PMC514817 F2)
JUN, IL6, HSF1, FOS, ELK1 (PMC514817 F4)
HIP1, TSG101, GGA3, STAM, EPS15, EEA1 (PMC514952 F1)
GSK3B, CAD, BAD, PI3, PDK1, MTOR, MDM2 (PMC5149521 F3)
RASGRP1, LCK, APC, PTEN, MTOR, LAT (PMC5149523 F1)
TLR2, PDGFRA, TRAF6, PTEN, GRB2, EGFR (PMC4280670 F1)
MAX, CCNE1, CDK4, MYC, SKP2 (PMC3984774 F4)
ICMT, MET, RCE1, BRAF, MTOR (PMC5153335 F1)
IRS1, RHEB, PTEN, TSC2, TSC1, RICTOR, PDK1, MTOR (PMC5154738 F2)
BMP4, LEFTY1, DKK1, SFRP1, CER1 (PMC5155150 F6)
SMS-PS, SMOX, SMS, ADO, SRM, PAOX (PMC7062180 F1)
MYD88, SYK, MPO, TREM1, JAK2 (PMC5158012 F3)
COQ5, COQ3, COQ2, TH, COQ7, COQ6 (PMC3294814 F1)
FLCN, RHEB, TFE3, TSC2, TSC1 (PMC5159669 F7)
EGR1, GSK3B, LDHA, PRNP, PDK1 (PMC5165248 F1)
SMAD5, STAT3, SMAD1, TFR2, HFE, IL6R (PMC3978192 F2)
MAVS, IL6, STAT1, TBK1, IRF3, TYK2, JAK1 (PMC5167405 F8)
SOX4, GALNT14, FGFR1, KRAS, FGF2 (PMC5171903 F9)
IRS1, STAT3, HIF1A, EZH2, IGF1R, POU6F1 (PMC5173082 F4)
SMAD3, SMAD2, VDR, SMAD4, CDH2, SMAD1, CDH1, KLF4 (PMC5173156 F6)
BECN1, PAK1, PIK3C3, MTOR, ATG14 (PMC5173258 F1)
ATF2, EEF2K, JUND, IRS1, ELK1 (PMC5176079 F1)
UBE2T, USP1, BRCA2, PALB2, ATR (PMC4934657 F3)
